# KEGG_MEDICUS_REFERENCE_NETRIN_1_REPULSIVE_SIGNALING

Organism: Homo sapiens
Source: MSigDB 2026.2.Hs, KEGG MEDICUS pathways

Pathway Definition from KEGG: NTN1 == (UNC5+DCC) -> PTPN11. Netrin-1 repulsive signaling. Pathway ID: N01941. Pathway type: Reference. Pathway class: nt06546 IgSF CAM signaling.

Members (7):
- DCC (DCC netrin 1 receptor)
- UNC5B (unc-5 netrin receptor B)
- UNC5D (unc-5 netrin receptor D)
- UNC5C (unc-5 netrin receptor C)
- NTN1 (netrin 1)
- PTPN11 (protein tyrosine phosphatase non-receptor type 11)
- UNC5A (unc-5 netrin receptor A)

Exact source: N01941
